Organism: Homo sapiens
Source: Enrichr library TRANSFAC and JASPAR PWMs
Set type: genes with a predicted binding motif of a transcription factor near the promoter
Resource: http://jaspar.genereg.net/html/DOWNLOAD/

Genes (2686):
PPP6R3, CX3CL1, PTPN12, BICDL1, LAPTM4B, EOLA2, CMTM4, HSPA14, MYOZ1, MASP2, PELP1, BRD3, GTF3C2, HTR7, NF1, SRPK2, TNFSF12-TNFSF13, TUBB2A, IRX1, MIB2, SLC66A1, IFFO1, ZNF521, MAP1LC3B, CTDSPL,
GPSM2, UVSSA, PDPR, NLRP7, UQCRC1, BCL2L11, MRPL40, MPHOSPH9, RASSF8, KCNK2, RARG, SHBG, IRF2BP2, ARF1, BRCC3, PSMD8, FOXL2NB, UBE2I, PRMT3, ATF3, LPAR1, PAXX, CHTF8, KRTAP5-4, EEIG2,
LRP8, STAU2, CYBC1, SAA1, ZNF567, RBM14, PFN1, SLC2A10, FANCD2, RGS19, SEMA4C, PLOD1, MBD1, PRKCE, HDGFL2, FAM120A, ZNF362, PRKCA, HES3, PSMG2, ZBTB25, ZNF821, MYPOP, FUOM, CLIP1,
RUBCN, CDH4, ADCY3, GALK1, TINF2, TMEM39B, PHETA2, ATP11A, PABPN1L, THOC6, GNAI2, UBE2E2, FEM1A, RHOBTB2, ERICH5, HS6ST1, KRTAP10-8, PPP4R2, TBXAS1, ALOX5, CDCA4, GSDMD, CACNG4, EPC2, NRG3,
OTOP2, CPTP, GNB1, SLC6A12, SNX11, SAMD5, ADAMTSL4, SURF4, RNF113A, APOL4, CACNA2D2, CCDC136, LURAP1, LAT2, EGFL7, HIP1R, ETV6, CACNA1G, ARHGEF10L, FGF19, SLC4A3, DUSP8, PPP2R5D, RNF166, ADGRE2,
CHRNG, CARD10, SAMD14, BARHL2, LSM2, BAIAP2L1, BICD2, FHOD3, KCTD6, ELAVL2, TSC22D1, ZNF302, TCTN1, TEPSIN, EEFSEC, SLC43A1, MCPH1, PAQR6, MBD3, NDST3, RIPOR1, L2HGDH, PTPRM, AKAP11, B4GALT2,
TMEM223, DUSP13B, BAZ1B, CELF6, VAV2, ACP1, ING1, FAH, MS4A15, SOAT1, MYRIP, PSMA7, TBC1D20, ATXN7L3, PDCD1, NICOL1, ERO1B, ANKRD16, RNF157, ZBTB7A, ECI2, HMGB2, MT1F, DDX27, MAPK3,
SERPINE2, CLK2, NTRK1, RCCD1, BID, RPS24, VKORC1L1, PDE4A, HNRNPA2B1, PMM1, VPS18, ADD2, MED11, GRAMD1C, FAM53A, PPDPF, CUX1, FOXN4, FAM209B, MYL10, PRKCZ, EXOSC8, AFAP1L2, TMEM235, ACBD4,
DPH7, KAT14, INCA1, MRPL52, ZNF319, AXDND1, CDYL2, PTPRT, LAT, GPR137, NKX2-3, NR2E3, HCN1, CYGB, KREMEN2, MEIG1, MFSD6, SNX30, KLHL32, PXMP2, SMIM19, NYAP1, C11orf87, PFKFB3, KIF22,
TARS2, SORD, ATG4B, HAX1, KCNJ14, KCNH3, CDK5R1, PIP5K1B, MAPK4, KNDC1, NGLY1, SRSF10, PDCD2L, LCOR, TSPAN4, CEP20, SGTB, DERL2, CCNY, AHCTF1, CDC40, CCN4, COG7, EGR3, BRICD5,
ELOVL1, DNAJB9, TDP2, KMT2C, LRRC10B, LTBP4, PLXNA4, ZFP90, ANKLE2, H3-5, HCFC1, RGPD3, GJC1, ARRDC1-AS1, MUC5B, EPHA8, USHBP1, PURG, VEZF1, SATB2, CFAP97D1, MDK, UBALD1, SYCE2, QRSL1,
EXTL3, SV2B, RTN4RL1, DRICH1, SDF4, ESPN, MFSD11, AVPR2, HECTD2, TMED2, ZNF335, SMN2, NAGA, ANKRD12, XKR4, ACTG1, APOLD1, DENND1A, FAU, ADCYAP1R1, SPNS3, GNAS, IFT52, SLC35G6, ATXN7,
SPSB4, ACSL3, FUT6, TEX14, NT5C, SLC52A2, CCT8L2, PPIL6, SH3KBP1, FKBP11, RRN3, RPL3, VPS37A, CGNL1, TTC9C, MICU1, SNX27, CNR1, CASP9, POLR1D, POU3F1, KLF2, EML1, KLHL15, PLEKHB1,
DKKL1, SAR1B, CHD5, SLIT2, FCHSD2, LIMK2, CORO1B, ALOX15B, LSS, NRARP, INTS5, PFKP, PODXL, MIEN1, PPM1A, POFUT1, CDH11, PTP4A2, FOXK1, LINC02901, GLS2, KGD4, EDF1, DGAT1, LAMTOR2,
LRRC45, IFT140, SNF8, ZNF236, SNX10, AURKAIP1, PRKAG2, FAM131B, ARFRP1, ATP9B, TMEM132E-DT, ACVR2A, STX16, GSE1, EIF3C, PIGZ, TULP1, DRAP1, ABHD15, LDLRAD4, UTS2, B3GAT1, ATN1, PI4KB, KCNJ11,
MZF1, RNF24, PDGFA, GLYCTK, RBM24, ZC4H2, SYNC, AGAP3, SLC4A2, CCND3, SLC75A1, FZD6, SIGLEC7, KMT5C, FBXW10B, QSER1, PPFIA1, GRID1, HAUS6, CCDC106, STK36, MAP4K4, POLR2I, HYAL1, CIDEC,
GPR137B, STX1B, MGAT5B, TAC3, HTATSF1, PGM1, DCUN1D1, SAMD11, SLC44A2, PHYHD1, CMIP, MED12, ATXN1L, CSDC2, PTCH1, MMP26, PEBP1, SRMS, LRP3, HSPA1B, ATP2A1, LEF1, MMP16, CCNC, SEMA5A,
SLC12A3, PTBP3, USH1G, ZNF341, MOCOS, TYMP, ENDOG, RUFY3, LINC01588, KRTAP5-1, KCNQ4, TEX44, CPNE5, FKBP10, EIF5A, SLC12A6, TSPYL2, PSG8, SLC43A2, DAND5, EIF4ENIF1, LONP1, PHLPP1, URB2, FBN3,
FOXQ1, EIF4G1, ZFTA, ZNF559-ZNF177, CCL1, TMEM200B, PKN1, SLC2A1, ST18, AGRN, GAGE10, GTPBP3, PRSS33, PDE4C, POMT1, PPP4C, SNX9, TRAP1, PTPRN2, NUB1, RTL6, TOM1, SEPTIN3, DPEP2, DYRK2,
TBX2, MVB12B, C1orf141, PKD1, VKORC1, NXPH3, CEACAM19, DNMT3B, FXYD4, ZNRF3, RAMP2, DIP2B, PIMREG, NRIP3, GPR161, RRP1, EIF4A1, TAB1, SRRM5, TELO2, TRIM71, CBFA2T2, FBXW7, SAT2, LOC402160,
CHAD, APOC4, ATP2B3, PAXIP1, BMF, DMTN, NEIL2, HVCN1, MKLN1, PLA2G1B, POLR2J2, CX3CR1, LRG1, PWWP2B, SUSD4, PCED1A, PDE2A, SLK, SMARCD3, CITED1, GPRASP3, C8G, HEY2, ZNF3, MED13,
CHID1, PLD5, GPR35, MRPS18A, LINGO1, NLE1, ZNF853, NAA35, TIMM21, AK4, NALF1, FIZ1, PPIL2, ADD3, SORCS3, INPP1, SF1, ACVR1, DOK6, NECAB2, KLF17, CTDP1, SYNGR1, LARGE2, ZNF514,
FBXW10, IP6K3, HS6ST3, ERBIN, LLGL2, COPG1, PTH1R, IQSEC2, GPS1, JSRP1, DMD, SCARA5, TMEM266, CSNK1G2, NOP14, KLHL13, INPPL1, KCP, SKIL, GALE, PRTG, MCRIP1, CNEP1R1, TSSK3, KCNQ1,
ACOT4, GOLGA7B, EFNB2, ATP2B4, DPYSL3, PEX39, TOX2, NEIL1, PCID2, ADGRL1, ANKS1B, CDH22, CNGB1, THOC7, ICOSLG, TBCD, MOSPD3, KPNA5, NUBP2, PASD1, NLRP2, MMP23B, CDC42BPA, DEAF1, RAE1,
IQCN, SLC25A23, INSC, TMEM253, PDCD7, INPP5K, ABCA7, TAPT1, ARHGEF12, DIP2C, HIVEP2, MMD2, RAPGEF1, C11orf86, MLH3, RBM5, CAMK2N1, KIF1A, C19orf47, ARRDC1, EPB41L4B, ARHGAP21, ENAH, COL18A1, ECSIT,
AP4B1, RGS20, ACOT6, PURB, ZNF766, POLR2J3, LRRC49, IHO1, PKP3, MICALL1, PPY, TNRC6A, PIM1, SNAPIN, ERBB2, CDC34, ZNRF1, DCAKD, RCAN1, FBXO45, PRDM16, DUSP7, SMAD7, CACNA1H, PSMB6,
CABP4, RIMS2, LGALS9, LRRC47, SIM2, CDH23, COL5A3, GP1BB, RP9, KIF13A, SPA17, CENPBD1P, USP7, LPCAT4, ENTREP3, EIF4G3, NHS, SIGLEC5, ICAM2, CDC42EP5, NETO1, NUTM1, SHOC2, ATP5PD, HDAC11,
ZNF98, PPIE, CCDC73, CHKA, PRSS8, ENOPH1, VSIG10, ZBTB7B, IQSEC1, LRRC24, STXBP5, YY1, A1BG, RABL2B, STAT5A, RALYL, EP300, SGSH, SLC23A2, NTN1, RCC1L, IGDCC4, IMPDH1, TMEM91, BMP8B,
FOXO3, EHBP1L1, PPP2R2C, HOMER3, HM13, SCO2, SNRPE, ZEB1, RND1, CSNK2A2, SH2B1, DNAAF2, LFNG, CCM2, COG2, SDC3, AHDC1, PPARA, NOC2L, LAMTOR5, GNG4, TBL2, PLEKHM2, MSL3, P4HB,
BCL7A, TMEM74B, GDE1, UHRF1, CNN2, SEMA4A, TRIM8, NPVF, CIC, KRIT1, SCARF2, SLC16A3, ADNP, PNLIPRP2, HORMAD1, ZFPM2, EMD, MORC3, PHYHIP, LYNX1, TMEM236, BAHD1, TSC22D2, TCEA3, ARMC6,
XRCC3, EFNA5, ENTPD2, OPRL1, PLAG1, CTNND1, SLC5A11, UBN1, TOR1A, EPHA6, ZNF7, NOVA2, ATL1, INHA, GDF11, TMEM134, ATAD3A, VPS8, SLITRK4, MC1R, VIL1, CORO1C, BMPR2, ARHGEF11, IFI27,
CHSY1, RDH13, NIBAN2, MYO1C, LRRC14, PODXL2, SBNO2, GANAB, IGF2, NR1D2, SEPTIN10, NEDD4L, PPP1R13B, BMP1, KISS1R, ZNF667, FXYD1, THEMIS2, PCBP4, SMARCA4, TMEM250, LPIN2, TXNDC5, SKI, RAP1GAP,
AACS, SPRYD4, HRH1, SUPT5H, NCR1, NKX6-2, NOVA1, SYCP2, PRAMEF2, LAD1, DNAI1, MIA3, LIMD2, CUX2, MYOC, GPAT4, ZNF503, CCNQ, PHACTR4, ZFP41, TNPO2, OCEL1, STK32C, TSGA13, ABCG1,
LENEP, ZDHHC12, NEURL1B, ANAPC5, YWHAE, CPLX1, ZSCAN22, B3GNT2, POR, NFATC1, PLPPR2, LRRC4, MAPRE2, EBF3, FXYD7, PPP1R15B, SNN, IL4, ABL1, LRRC37A3, GHRL, ZNF322, STK3, OTUD5, DDX46,
BAIAP2, GRB2, LILRB5, CRIM1, SEPTIN9, BCAR1, TACC1, RHOV, IRX2-DT, HIPK4, CBLN1, MISP, PSME4, PXYLP1, TPTE, SPACA4, ID1, MBD6, CDC25B, SLC12A2, TEX29, ATP6V1A, TAFAZZIN, EPHX4, GALP,
SLC50A1, SPIRE1, ANKRD13B, PRKRA, BNIP3, ARSD, DISP3, RNF145, TRA2A, ZNF792, ZNF628, RPAIN, CCZ1B, PSD3, SLC35E4, CERS4, MAP4K3, TADA2A, ING4, MBOAT2, MYH6, PTCHD1, GNAT1, KATNAL1, GGA1,
THUMPD3, RAB42, RARA, SFMBT1, XAB2, GDPD1, ANKLE1, SET, SH2D2A, NKX3-2, NF2, CTSB, PJVK, HNRNPL, SP3, PLCB1, AUTS2, NPAS2, NOXA1, B4GALNT4, TM6SF2, PPP1R13L, S100A1, PRPF40B, PLPPR3,
ADA2, TMEM256, FUNDC2, ZFAND5, EP400, HP1BP3, TEAD4, DAG1, NIPA2, TCFL5, PDP1, OXT, ENTPD1, REEP2, KCNN2, ZWINT, DOP1B, MOB2, THRSP, SYTL2, IL17B, KMT5B, CNGA1, POFUT2, DVL3,
INHBB, MEN1, MLST8, ADAMTSL2, S100A16, ZNF461, SGK1, TET2, CDC42BPB, TBL1X, APOA1, GAL3ST3, EMILIN1, STIM1, BIRC7, METTL3, SLC6A3, DIPK1B, RAB40C, CDKN2D, RHOG, NFIC, KCNH5, FOXR1, BHLHE23,
SAPCD1, BEST3, NETO2, GATA2, ICAM5, CSGALNACT2, GPSM1, CISD1, KMT2E, GLMP, GNA11, SLC5A3, FLT4, KIRREL2, DUSP15, AP2A2, POLRMT, PRAME, CDV3, SMN1, TCF7, FBXL21P, GAREM1, ANKRD13C, KLF10,
ANKFY1, LBX1, TCERG1L, EBF4, LMTK1, PNPLA7, CDY1, ZNF207, GDF3, TSPO, ITPA, CALM1, PARP1, SPTB, CAPN12, COL7A1, NTSR1, ADCY8, SLC35F1, GALNT2, GPR153, IRS1, AKAP14, EIF4E3, RCOR2,
ADCY9, RALGDS, FLNA, ANKEF1, RGN, RAPH1, CT45A2, SIPA1, LSM14B, HDHD3, YJU2B, SLC35F3, DAPK2, PIM3, LARGE1, SCARA3, SETD6, LCNL1, CMTR2, RASSF7, OASL, POGZ, FOXN3, BDNF, COL22A1,
COLGALT1, BABAM1, MST1R, ELOVL2, USP9X, GALNT9, DGAT2, WDR53, ZBTB42, ADRB1, SLC66A2, KANK3, IMPA2, UBTF, MIR1-1HG, ZNF627, PLA2G15, DYNLL1, ATP6V1E1, AGPAT3, TTC39B, RPS27, ASGR1, AMMECR1L, SMPDL3B,
BRDT, NIT1, STARD9, PSEN1, CFDP1, RPL3L, TMEM87B, PLA2G6, C14orf93, TGFB1I1, DHX38, SLC12A1, ALYREF, MEGF8, DKK3, SLC52A1, COMMD7, CREBBP, MYO9B, SCMH1, PRMT7, CCNL2, VPS72, NAAA, TMEM184A,
SPMAP2, ASXL3, MGME1, ARHGAP5, GRIN2C, ZNF559, RPLP0, HSPA12A, QRICH2, EEF1D, DYNC2I2, MGST1, DDX19B, TPST2, ATP5MGL, RELB, PER2, CFAP65, NDUFA12, KRTAP9-9, SS18L1, PTHLH, DNAJC8, GLB1L2, MORC2,
MYL3, BRF1, SPOPL, GNAQ, NOP2, ELFN2, ZBTB32, RAVER2, RASGRP2, TENT5A, SCARF1, SMC3, ANKRD13D, MRPS21, KANSL1, CELF1, FOXF2, SEPTIN12, LEPROT, UPB1, RPL34, CLCN7, FZR1, P2RY8, TNS2,
ZFPM1, TNK2, CACNG2, NKX6-1, FAM25A, CRIP2, ACTR6, ATP5F1A, TMX2, MEIS2, CDKN1C, LRFN3, GHDC, PLXNA3, MMS19, RHBDF2, LARP6, TTLL9, ATP5ME, MSN, TBC1D22A, DVL1, SETBP1, TSPO2, DPF1,
IKBKE, DOCK3, NEO1, C11orf68, TTL, DRC12, LIFR, GLI4, CYB5R3, MFHAS1, FGFRL1, NCOR2, IGFBP4, FBXO17, ZNF621, RIMBP3B, SYT12, DIDO1, PUF60, ASIC2, BAG1, GLIPR1, REPS2, SPOP, PSMB5,
LMNTD2, RPS6KA1, PIK3C2B, ZBTB3, KCNB1, VEGFC, ACBD7, TM9SF1, PRELID1, CNTNAP2, CAPS, ZNF394, VSTM2L, CFAP184, SLC25A30, PLA2G4C, TAFA5, CASK, ADGRE5, PSMD13, IFT54, UBE2E3, GGT1, PALM2AKAP2, LRRC43,
OAZ1, NSD1, SETD2, TAB2, CARNS1, TRIT1, FOSB, UBP1, MAP2K3, NMRAL1, AP1M2, MAB21L4, SP110, CCDC148, RITA1, POLR2E, SUGP2, CT45A5, ZNF276, ZNF664-FAM101A, ZNF664, EGR1, HAVCR2, HNRNPF, CTPS1, STXBP2,
ZNF652, ZFYVE1, RFX4, DDHD2, SLC7A5, GP1BA, ADGRG5, ZNF750, RABEP1, RPL26L1, TNRC18, ARL17A, GATA6, DEFB4A, TLE5, C1GALT1C1, POMGNT1, CATSPERG, YWHAZ, SP1, CNPPD1, CAMSAP3, HMG20A, IHH, WWC1,
GRHL1, ABCA2, PLCG1, TEKT2, HSD17B14, MCEMP1, FOXG1, CCT4, MIA, BANP, ABHD17C, RASGEF1C, WBP2, JUN, DYRK1A, PRPF8, TXNDC12, LRRC32, SAMD9, LINC02870, RAB11FIP4, NR2C2, ARHGAP22, KLK3, CHRM1,
COLGALT2, PLA2G10, MAPK9, CASC3, TMEM8B, TMEM70, DDR1, ZCCHC14, TMCC1, F8A1, RBM14-RBM4, FAM76A, ABHD11, CAMK2N2, PDIK1L, ANAPC4, TRIM39, SORCS1, KCNJ4, CD151, GPR180, TGIF2, TMEM229B, KLHL29, SHANK1,
MED1, ASMT, DBNDD1, ZYX, MYO9A, IFNLR1, ADAM23, MEX3B, UBE2QL1, PHRF1, MRPL14, SPHK1, BAD, ZNF524, FHOD1, RTEL1, MACF1, DNASE1L1, BRK1, SERINC2, FBXW4, PRKAR1B, RBP3, KLF16, PHF13,
KCNC1, TBX1, TCEA2, SLC17A7, CIAO3, WNK3, GABRB3, YES1, LMX1B, RTN4R, SLC37A2, ATF1, ZNF410, LHX4, UPK3BL1, SCRT1, ATP1B3, GHR, NAP1L4, PSME3IP1, ZNF789, FBXL16, RNF214, OR10J1, CCDC170,
FAM20C, KLHDC7B, GPN3, PDE12, HEYL, GPBAR1, C2orf15, ZZZ3, KDM7A, RNF170, MOV10L1, CBX3, TCP11L2, FAM221B, CRTC3, ATP2A2, UBIAD1, KREMEN1, DCST1, CLMN, AKAP8, LIN28A, IL27, BNC2, CCDC178,
PRICKLE4, WRN, CPSF4, TRARG1, GNAO1, S100Z, GREM1, CRCT1, MSL1, FERMT2, NAB1, ERV3-1, ZIC2, FAM180B, NFIX, ZNF808, CDY1B, STAT6, NFYB, ITGB1, TMIGD1, CADM4, CMC2, GFRA2, PTGDS,
CORO7, RNF8, ZNF497, TTYH3, SLC26A1, SLC12A4, PLAGL1, DPYSL4, DPPA5, NOL4L, HOXA1, C5orf52, FAM217B, USE1, ALDOA, CD8A, SIRT3, LSMEM1, FPR2, DNA2, RHBDL3, GLI3, NDRG2, TTC7A, NCK2,
GARIN3, SH3BP4, BDH1, ABCG4, LIMD1, SP4, PTCD1, ACVR1B, MATCAP1, DZIP3, SHLD1, GRM4, ZNF610, CLPSL2, MT1E, C8orf33, SPSB1, CTNND2, C19orf48P, HPCAL1, EXOC3-AS1, PDE8B, RFPL2, SLC25A20, PCGF6,
KAT6B, BMI1, VAV1, GRIN2A, NAIF1, WRNIP1, FCHO1, CDK5, TIPARP, ARTN, MYL7, FNDC5, DCHS1, TMEM259, NAPSA, BCKDK, NFKBIB, TDRD9, PCDH1, COX6B2, ZNRF4, CCDC40, NLRP3, SYT7, IFT25,
EZR, WNT6, CDH15, CXXC4, IRS2, TNFAIP2, ATP5IF1, CTNNA1, PRRC2A, SHROOM2, COG3, CAMK2G, HTT, TAF1C, SSH1, CAB39, PODNL1, FUT2, PAIP2B, TONSL, RLF, ANKRD9, FANCG, ZNF253, C6orf136,
RNF152, RELN, BCL7B, NHSL3, COBL, ZNF618, RBBP7, DPEP1, UNC79, GDF1, WSB1, NOP10, KCNC4, C2CD5, SNRNP35, FUBP1, CORO7-PAM16, ZNF282, TSLIG1, DIPK2A, NANOS1, ZNF695, BCL11A, FOXC2, MPST,
JPH3, FAHD1, ATP1A4, MGAT3, PIGQ, ZNF212, SACK1H, CNOT6L, UBE2V2, CLCNKB, SSBP3, HERC2, LRFN4, CA11, SNRPC, TLDC2, LENG9, TNFRSF13C, VAV3, PEX10, NIBAN3, DBNDD2, MPZ, DDX39B, NRCAM,
RABGAP1L, ECSCR, DGKE, KCTD14, TMEM150A, BBOF1, ARFGEF1, ANGPTL4, PDLIM2, FHL1, KBTBD2, SLC2A4RG, CASQ2, TLCD4-RWDD3, CCNE1, SLC2A6, PRSS36, ZNF592, SDHAF2, MYH7B, SLC32A1, PSCA, UBA7, SCN8A, BCL7C,
SCN4B, KDM2A, FAM117B, CHTF18, SLC30A5, NDRG3, BMP2K, KNG1, RGL4, H1-3, PNPLA5, DAP, NOTUM, MRPS10, ATP5MC1, HASPIN, RASA4, TXLNG, SLC9D1, VENTX, SERPINA3, PDE7A, SYT2, SCGB3A1, FHIP1A,
CABP7, ADCY1, E2F8, APEH, TSHZ1, TMEM82, UBXN10, LITAF, FSD1, SCN1B, TENT4A, CYP2F1, JAG2, TGIF2-RAB5IF, SETD1B, NCR3, ADARB1, PGGHG, FNIP1, OLFM2, ATP1B1, LINGO3, FGR, PACS1, DBN1,
GGCX, RAPGEFL1, SZRD1, PNMA8B, MYADM, PGLS, PPID, CSTL1, HES4, SALL1, DNAJC30, GPR4, ZBTB6, SAMD4B, SMARCD1, HOOK3, NLK, SQSTM1, CACNA1D, BRWD1, TRMU, DAB2IP, DIPK1A, NPHP4, F2RL2,
MAML3, DPRX, ZFP36L1, KRABD3, HMBS, CTSW, CALHM1, CBX6, SH2B2, FLNC, MYL4, NDUFV1, GARIN1A, DNMT3A, FBXO36, CCDC47, DNAJC22, CCL26, FBH1, C7orf33, LEPR, ZFYVE28, LOC401052, ESR2, COXFA4L3,
GPR157, NREP, MIER3, RGR, KLLN, PKDCC, CPSF2, CPD, CCDC8, CDR2L, ZAN, SPRED1, FAAP20, PITX1, GTF2IRD2, CWC25, APBA1, CHCHD10, BICDL2, B9D2, AGO4, WDR33, ZFHX2, ZFP3, PEX14,
WDR70, FGFR2, ANKRD30A, RBFOX1, KLHDC2, ALPP, SEC16A, RAB39A, FAM110C, IL12RB1, KCND3, SERF2, WWC3, TMEM214, DUX4L4, IKZF2, PDGFC, TMEM242, CEP112, IPPK, RBM38, CBARP, VPS9D1, PLXND1, ZKSCAN1,
CDK9, MPHOSPH6, PDYN, RAP2A, ZBTB7C, TPMT, IRF5, RBCK1, REV3L, TCAF2, EFTUD2, ASF1B, EIF3CL, APAF1, NHERF4, OTOF, C1QC, RECQL4, ADRA1B, TMTC4, MAPK11, REEP6, ARHGEF10, CYP2W1, JPH1,
CARM1, PREX1, GPR84, BRI3, TMIGD2, ATPAF2, ZFTRAF1, EIF3J, ATP6V1F, ITGB2, PSRC1, CERS3, SYNRG, DNASE2, RPS6KA6, NUCB1, PRR14L, MED12L, TRAK1, OPN4, HIVEP1, ITIH3, GDPD5, REST, SYNDIG1L,
CTNS, SLC39A4, TRPS1, BEGAIN, NFIL3, ANKRD23, PRR3, RGMA, HEXD, SLC5A10, HECTD4, TAF6, NKX2-2, CDC42, C19orf73, OPN1MW2, CCDC33, ABCC4, CRYZL1, ZNF513, F2RL3, URI1, ALPG, SNRPD3, GAL3ST1,
STRA13, SNTB2, STMN4, KCNS2, ZMIZ2, DNAH1, MLXIPL, PIGO, NKAIN2, NSD2, BOP1, REXO4, ITPK1, SIGLEC14, FARSA, TRIB3, ITPR2, NLRP12, CDH5, PRMT2IP, TRAFD1, FAM186A, WNT7B, PEX6, HEATR4,
CDHR4, EN2, MLLT10, ABCG8, SLC9A5, ALKAL2, ADD1, GPC1, CNTN4, GSS, ILDR2, TLE4, PDZD4, SH3YL1, WFDC3, SLC7A7, VDAC2, TRHDE, FOXA2, BAIAP3, COQ7, SEL1L3, NDUFA2, SERPINF2, WAC,
SLC3A1, PPP1R26, UBE2Q2, ZFHX3, SLAIN1, LGALS1, MMP2, SKIC8, ZBED4, CTAG2, KLF14, MPC2, SYS1, LTAP1, FUT7, IRF7, VSTM1, P4HA2, MED13L, TP53I13, NDRG4, PPP2R2A, TVP23A, TMC7, KAT5,
LOC100506144, ZNF768, KCNK9, LSAMP, LAMTOR4, RETN, TIPIN, FAM78A, TUBB3, TRMT2A, ZDHHC14, DNAAF9, TAF11, FNDC3B, GPC3, RPS6KB1, SOWAHC, KLK15, WDR87, ZNF160, MOB1A, FUCA2, PAQR7, PACRG, SLC30A1,
SAMD4A, ZNF786, B4GALT6, C1QTNF12, PABPC1L2B, SLC33A1, LPXN, MDGA2, PHF21A, ST3GAL2, CLU, STAR, ENOSF1, LRBA, TSEN54, SCRIB, DIPK2B, NFE2L2, ABCC10, USP27X, NBPF3, PHF10, RAC1, ADAMTS16, PLEC,
DNMT1, EPB41L1, EEIG1, EIF5, XRCC6, ZNF516, FBXL20, PAPLN, KSR2, TIPRL, ACAA2, CBFB, ATP7B, TLX1NB, CDH24, RFNG, CHUK, PRSS57, TLCD3A, ARSA, ATL2, LRRC27, NDUFS5, BOC, NKAPD1,
DCAF10, ZNF414, EVI2A, DDRGK1, DNAJA4, HCN2, PRAM1, TBL3, SPATC1, EXOSC10, PGC, CCDC112, GBA2, ORAI1, FOXA3, DRAXIN, BEND6, CAPNS1, TUBB4A, PGAP2, BLVRB, GLYR1, LILRA3, COL11A2, CCDC92,
PNPLA2, MRPL55, VANGL1, SERPINA10, MYB, EXD2, PER3, FGFR4, WBP4, TRIP6, RABL2A, WDR45B, C21orf58, HMGA1, CXCR5, PTPMT1, CASKIN2, PLEKHN1, SLIT1, LRFN5, SDK1, KLF11, SLC16A6, L1CAM, GINS2,
PLEKHA7, TLE2, NXN, AGMAT, ACAP3, TM4SF5, SNCAIP, PJA2, WDR24, TRIO, SF3B2, UBE2D2, MRPS6, C17orf67, STK24, USB1, ARHGEF40, CASKIN1, AAAS, FBLIM1, TAF5, SLC6A8, VCL, CELA2A, LETMD1,
NCAPH, BRD7, SLC25A16, SNAI3, PAFAH1B1, PIK3R4, GRB10, TLCD1, OTUD4, TNFRSF18, DNAJB6, RUNDC3A, TSR2, ATXN3, OR2C1, AJAP1, XBP1, HOXA7, HDAC9, KIAA0930, SLC22A8, PAPOLG, KCNQ3, WBP1, FGFR3,
CCZ1, HAS3, KAT8, HBM, PIGP, TIMM23, CILP2, SIK1, MPPED1, STARD10, HSD17B1, LOC100130932, MTG1, PLEKHO2, ARL17B, YAP1, TSR1, CDK13, KCTD15, SNTG2, JARID2, FICD, ACSF3, OTOR, TTLL10,
AANAT, ENPP7, BEST1, PYDC1, FCGRT, RFXANK, ARSL, C10orf95, CBX8, SLC67A1, PRDX2, JOSD1, MEPE, TBX10, TMEM171, NOTCH3, MIIP, TCF25, PUSL1, ARHGEF18, RBPMS2, RANBP9, PRXL2B, MNT, RHPN2,
CHCHD7, ZMIZ1, KCNJ12, SPINK2, RTF1, RICTOR, POLE2, TBL1XR1, EIF3A, RILPL1, MIER2, MKRN1, ANKRD28, HOXC8, DOC2A, CCDC9, CD83, PABPC1L2A, CNTNAP3B, BAK1, GFAP, NR1D1, UBL4A, PAK6, INSM1,
QKI, TTBK1, SMAD1, NR2F2, KLHL6, MMP11, RPL7, MAD1L1, KLF4, MYDGF, ZNF512B, H6PD, RAB11FIP1, KLF12, NR4A2, TOX3, ZNF605, CSKMT, ATP5F1D, ASPDH, SLC38A7, STING1, ZNF688, ARK2C, KCNA2,
KDM1B, FAM219A, TMC8, RCOR3, RUSC1, ACER1, C11orf58, ARHGDIA, GMEB2, JDP2, PTPRD, TSPAN32, FST, FOXF1, GCGR, FGFBP2, HMX2, OGDH, DRD2, MIEF2, H3-3A, MAN1C1, CACNA2D3, PASK, SYDE2,
WDR26, ELAVL3, DHPS, TBC1D24, CLDN5, POLR2L, KCNMA1, SCT, PDE10A, NEK6, NCAPD3, RREB1, PRKAA1, RWDD3, UBAC2, TRIAP1, MRPL17, AKAP19, NFIB, NCOR1, INTS6, ZNF596, MSANTD3, NAB2, DCAF4L1,
TRAM2, THRB, WNT4, RIMBP3, NPM2, PHF7, WDR5, DEDD, LGALS2, PTPRN, ZNF280C, NRBP2, FRAT1, ZNF587, CD300LG, MAPK15, KRT19, SLC4A5, SOX5, MED16, NADK, ARL4D, STON1, SHOC1, PSMD12,
PSIP1, CLP1, IGSF8, HSP90AA1, KIAA0232, C2CD4C, SIRT1, ANK1, DAZAP1, CBS, NCS1, TARBP2, GLIS3, GLOD5, SLITRK5, CD4, PPP4R1, RBM6, MAFA, RNH1, CIB2, MAP3K4, BHLHE41, CEBPB, RPUSD1,
TXNDC16, MAP1S, PLXNA2, TK1, BNIPL, KEAP1, PTPA, FASN, ADGRB2, SLC24A3, C1orf35, C9orf78, NALF2, RBFOX2, NPFF, C2, SLC11A2, BRINP2, ZNF254, ZDHHC8, LOC100287482, CAMK1D, EZH2, ANXA7, ARHGAP9,
PTAFR, TLK2, TMEM86B, DCAF1, CFAP46, PRRX2, RNF40, SULT2B1, RPS15, F8, ABCD4, FZD8, LATS2, OSBPL11, ARRB1, GFUS, ZNF696, DLL1, ADCY2, AZU1, DLEC1, LHFPL7, DIO3, EPRS1, UBXN1,
HMCES, CPXCR1, ZNF383, AXIN1, PHKG2, PTPRS, CDYL, ATP1A2, PBX4, ACE, SLC16A14, TRAF3, TNFSF14, FBXL14, GFOD1, TMEM59L, FAM171A1, SYNJ2, PAGE1, PDZK1IP1, USP2, PHPT1, UTP4, NEXN, TDRD12,
ATP6V0A1, CHST15, FN3K, DGLUCY, CTRB2, HEY1, MYO5A, PPP2R5C, ZXDC, BCL2, PRM1, SNW1, ITGAD, C19orf33, SETX, RAD54L, UBE2R2, PXN, YIF1B, NPAS1, MAMDC4, C1QL2, MRPS28, CT45A1, RGL3,
MPRIP, TJP2, DNAJB5, SRGAP1, RAB20, MBP, LNX2, DUSP4, RNF208, SOX8, SNX33, TPD52L2, AGO2, KDM4C, PTPN20, TMEM187, TEX11, DSTN, SIRPD, ZMYND11, NXNL1, AFAP1L1, S1PR5, EEF2KMT, NPC1L1,
NECTIN2, ACCS, PRAMEF20, POU3F2, RPA2, CEP170B, CTU2, BEND3, MLLT6, NT5C3B, SLC39A7, IGF1R, PLCE1, SAXO5, PTGER1, PRR7, NBL1, LMBR1L, JUNB, FAM151A, WNK4, MOGS, CERS1, GMNN, GRTP1,
AIF1, RNF213, TNFRSF1B, SNX3, MSMO1, CBX7, PSAPL1, RAC3, NOG, ZNF600, SRSF7, LOXL4, IKZF1, SYDE1, CSNK2B, NR2F6, ARID3A, TCF3, METRNL, CRCP, TSHZ3, MANEAL, HECW2, RRAGC, ARL2BP,
FKBP8, CBX2, WDR45, KLHL10, AKIP1, AMPD3, ESPL1, NSD3, PPARG, PRR23B, ADRA2C, RCVRN, UCKL1, HSD11B2, ZBTB2, CDH2, SESN1, UHMK1, JMJD1C, CDCA2, CEBPA, ZNF708, PBX3, UPK3B, RXRA,
COG1, GRM8, MTPAP, ZFP36L2, TMEM240, NR3C1, SLC22A14, SPON2, ZNF544, TEAD3, CDKN2C, RSPO3, GDF6, BBC3, HES1, TMPRSS4, CAMSAP2, SIGLEC9, PKN3, CBFA2T3, SLCO3A1, BAP1, SATB1, PLEKHH1, NPAS3,
CEL, TMEM123, SPEM2, SH3GL1, TGIF1, ZBED1, CLSTN3, BBIP1, SAP130, SIAH1, TMEM63A, PSKH1, MAFF, QTRT1, UNKL, BCOR, LRIG1, GAREM2, FZD7, VCF1, CCDC120, UAP1L1, C5AR1, SMURF2, XYLB,
TTC33, SMPD4, TMEM120A, EXD3, ZNF771, TBC1D16, ALDH2, CAMK2B, RIMS1, MRPL48, SLC38A12, VN1R1, DMKN, MUC20, RAB15, PLET1, C9orf152, DYDC1, NPTX1, HOXA9, PRDX1, C6orf62, CENPI, CSRNP1, ANKH,
SELPLG, DOT1L, TST, ASH2L, FBXO11, PATZ1, CLTCL1, CARMIL2, PPP3CA, AEN, AFDN, RAB3D, MKI67, VEGFB, TP53INP2, MAZ, ST13, BRPF3, PHOSPHO1, SETD5, RGS12, PTK7, PCBP2, DIO1, AIG1,
NKX2-8, ERCC2, RFX5, COX6B1, CNOT8, FZD5, SIGLEC8, MAP7D1, TNFRSF13B, DLGAP4, PDE8A, USF2, FAM86B1, PPP1R16A, LIMS2, MMP24, MRPS14, C18ORF21, NACA, HSPG2, AGAP1, MYORG, GCN1, GNAZ, H1-8,
ATG4D, RIMBP3C, TMEM63C, SEMA6C, DNMT3L, IGF2BP2, CDK2, ZNF480, CYTH3, SKIDA1, GADD45B, CCNK, LUC7L3, ABCA3, SPTBN4, CHST9, ZSCAN2, WDR43, WIPI2, SPRY2, PHF21B, ARPC3, ONECUT2, LMAN2L, TAF8,
TPTE2, TMEM216, RAD52, SIRPA, SIGLEC11, PRDX3, MSI2, SAFB, TLK1, RDH8, LIMS1, OR7A5, KCNIP2, CHRNA7, ZNF440, ARMH4, SOX1, CACNA1C, SMCHD1, ZCWPW1, PLPP2, CELF4, TREML2, UBB, CIMIP2A,
TLE1, TMEM121, TTLL12, RRP12, FAM222A, INSYN2A, RRAS2, FKBP2, CHD7, DOCK9, RETREG2, RELL1, DPAGT1, APOL6, NSUN5, ISM1, MNX1, AKT3, INAFM1, ZNF683, HIRA, ABR, CRK, AADACL3, PRPF6,
ZFX, HDGFL3, RUNX1, PNCK, FRS3, SLC29A3, SENP8, IRX3, MSL2, PPIP5K1

Gene set: WT1 (human)
